CYP51A1 (Homo sapiens): relations recorded in curated interaction databases

CYP51A1 interacts with ABHD11 (BioGRID) [PMID 31536960]; ACTBL2 (IntAct/BioGRID) [PMID 28514442]; ADCY9 (BioGRID) [PMID 33961781]; ADIPOR2 (BioGRID) [PMID 35993436]; AQP9 (BioGRID) [PMID 33961781]; ATG101 (BioGRID) [PMID 35271311]; ATP2A1 (BioGRID) [PMID 34079125]; C3orf52 (BioGRID) [PMID 33961781]; C9orf78 (BioGRID) [PMID 35241646]; CALCOCO1 (BioGRID) [PMID 35271311]; CANX (BioGRID) [PMID 35271311]; CCDC107 (BioGRID) [PMID 33961781]; CCDC47 (BioGRID) [PMID 35271311]; CCNF (BioGRID) [PMID 36114006]; CCNY (BioGRID) [PMID 26186194, 33961781]; CCP110 (BioGRID) [PMID 35271311]; CFTR (IntAct) [PMID 36012204]; CGRRF1 (BioGRID) [PMID 26186194, 33961781]; CLRN2 (BioGRID) [PMID 33961781]; CLUAP1 (BioGRID) [PMID 29615496]; COPB2 (BioGRID) [PMID 35271311]; CYP19A1 (BioGRID) [PMID 33961781]; DDX39A (BioGRID) [PMID 32393512]; DEGS1 (BioGRID) [PMID 35271311]; DERL1 (BioGRID) [PMID 34079125].
CYP51A1 interacts with DNAJC25 (BioGRID) [PMID 33957083]; EIF4A2 (BioGRID) [PMID 35271311]; ELAVL1 (BioGRID) [PMID 19322201]; EMD (BioGRID) [PMID 34079125]; ENTREP1 (BioGRID) [PMID 26186194]; ETS1 (IntAct) [PMID 20195357]; EVA1B (BioGRID) [PMID 33961781]; EVA1C (BioGRID) [PMID 26186194]; EVC2 (IntAct/BioGRID) [PMID 26638075]; FTH1 (BioGRID) [PMID 31536960]; HADHA (BioGRID) [PMID 31536960]; HLA-DMB (BioGRID) [PMID 33961781]; HMGCLL1 (BioGRID) [PMID 31536960]; HNF4A (BIND) [PMID 14988562]; HRAS (IntAct/BioGRID) [PMID 26186194, 28514442, 30194290]; HSCB (IntAct/BioGRID) [PMID 28380382]; HSD17B11 (BioGRID) [PMID 34079125]; HSD3B7 (BioGRID) [PMID 34079125]; HSPA1A (BioGRID) [PMID 32687490]; HSPA1B (BioGRID) [PMID 32687490]; HSPA4 (BioGRID) [PMID 31536960]; HSPA7 (BioGRID) [PMID 32687490]; HTR3E (BioGRID) [PMID 26186194]; IL22RA1 (BioGRID) [PMID 33961781]; INSRR (BioGRID) [PMID 33961781].
CYP51A1 interacts with KCNA2 (BioGRID) [PMID 33961781]; KCNK16 (BioGRID) [PMID 26186194, 33961781]; KCNK3 (IntAct) [PMID 36012204]; KCNS3 (BioGRID) [PMID 33961781]; KIF23 (BioGRID) [PMID 31586073]; KRAS (IntAct/BioGRID) [PMID 30194290]; LGR4 (BioGRID) [PMID 33961781]; LMBR1L (BioGRID) [PMID 31073040]; LRRK2 (IntAct) [PMID 31046837]; MAP1LC3B (BioGRID) [PMID 33545068]; MARCHF4 (BioGRID) [PMID 33961781]; MCOLN3 (BioGRID) [PMID 26186194]; MS4A15 (BioGRID) [PMID 33961781]; MYC (BioGRID) [PMID 36424410]; NPC1 (BioGRID) [PMID 33144569]; NR3C1 (BioGRID) [PMID 35124280]; NRAS (IntAct/BioGRID) [PMID 30194290]; ONECUT1 (BIND) [PMID 14988562]; OR10H1 (BioGRID) [PMID 33961781]; OR10H2 (BioGRID) [PMID 33961781]; OR2M7 (BioGRID) [PMID 33961781]; OTULINL (BioGRID) [PMID 31056421]; PAQR9 (BioGRID) [PMID 31904842]; PCDHA3 (IntAct/BioGRID) [PMID 28514442, 33961781]; PCDHB3 (BioGRID) [PMID 33961781].
CYP51A1 interacts with PCDHGB4 (IntAct/BioGRID) [PMID 28514442, 33961781]; PCDHGB5 (BioGRID) [PMID 33961781]; PCDHGC4 (BioGRID) [PMID 33961781]; PGRMC1 (BioGRID) [PMID 35271311]; PIGH (BioGRID) [PMID 33961781]; POTEI (IntAct/BioGRID) [PMID 26186194, 28514442, 33961781]; PPP1R9B (BioGRID) [PMID 35271311]; PRDX3 (BioGRID) [PMID 31536960]; PRKN (BioGRID) [PMID 35256949, 35509820]; PSEN1 (IntAct/BioGRID) [PMID 25959826]; PTCHD3 (BioGRID) [PMID 33961781]; PTGER3 (BioGRID) [PMID 26186194]; PTPRO (BioGRID) [PMID 27432908]; RAB7A (BioGRID) [PMID 34432599]; RHOA (BioGRID) [PMID 31871319]; RHOC (BioGRID) [PMID 31871319]; RHOD (BioGRID) [PMID 31871319]; RNF185 (BioGRID) [PMID 32738194]; RNF4 (BioGRID) [PMID 29180619]; RPN2 (BioGRID) [PMID 34079125]; RRP1B (IntAct) [PMID 20926688]; RTN4 (BioGRID) [PMID 35271311]; RXFP1 (BioGRID) [PMID 33961781]; SCAP (BioGRID) [PMID 33961781]; SEC61B (BioGRID) [PMID 34079125].
CYP51A1 interacts with SHANK3 (IntAct/BioGRID) [PMID 21653829]; SLC31A1 (BioGRID) [PMID 33961781]; SNX14 (BioGRID) [PMID 35271311]; SPINT2 (IntAct/BioGRID) [PMID 26186194, 28514442, 33961781]; SRPRB (BioGRID) [PMID 26186194]; SSTR1 (BioGRID) [PMID 33961781]; TAF1 (BIND) [PMID 12808131]; TBK1 (BioGRID) [PMID 37506885]; TGFA (BioGRID) [PMID 33961781]; TGFBR2 (BioGRID) [PMID 28443643]; TGOLN2 (BioGRID) [PMID 35696571]; TLCD3A (BioGRID) [PMID 33961781]; TM4SF18 (BioGRID) [PMID 33961781]; TMEM150A (BioGRID) [PMID 33961781]; TMEM17 (IntAct/BioGRID) [PMID 26638075]; TMEM259 (BioGRID) [PMID 32738194]; TMEM268 (BioGRID) [PMID 33961781]; TMEM9B (BioGRID) [PMID 33961781]; TMT1A (BioGRID) [PMID 34079125]; TMUB1 (BioGRID) [PMID 35961308]; TPT1 (BioGRID) [PMID 28846114]; TREML2 (BioGRID) [PMID 26186194, 33961781]; TRIAP1 (BioGRID) [PMID 31536960]; TRIM67 (BioGRID) [PMID 36215168]; TSPAN17 (IntAct/BioGRID) [PMID 26186194, 28514442, 33961781].
CYP51A1 interacts with TTYH1 (BioGRID) [PMID 33961781]; TXNDC12 (BioGRID) [PMID 31536960]; YES1 (BioGRID) [PMID 26186194]; ZDHHC12 (BioGRID) [PMID 33961781]; ZNF420 (IntAct/BioGRID) [PMID 21988832].